Congenital factor XII deficiency
Homo sapiens, Orphanet rare diseases and associated genes

A rare, autosomal recessive systemic dysfunction of the hemostatic pathway, that is due to a defect in the coagulation factor XII (FXII or Hageman factor), and is either asymptomatic or characterized by a prolonged activated partial thromboplastin time and an increased risk for thromboembolism. FXII deficiency is strongly associated with primary recurrent abortions.

Identifier: ORPHA:330
Parent terms: is a Rare thrombotic disorder due to a constitutional coagulation factors defect

Associated genes (1):
- F12 (coagulation factor XII): disease-causing germline mutation(s), PMID:20386432 PMID:22043782
